Organism: Bos taurus
Source: Gene Ontology annotations
Aspect: biological process
Evidence codes: IEA electronic annotation

Genes annotated directly (1):
- PARK7 (Parkinsonism associated deglycase): involved in, IEA

GO term: positive regulation of dopamine biosynthetic process
Any process that activates or increases the frequency, rate or extent of dopamine biosynthetic process.
Identifier: GO:1903181
Synonyms: positive regulation of dopamine anabolism; positive regulation of dopamine biosynthesis; positive regulation of dopamine formation; positive regulation of dopamine synthesis; up regulation of dopamine anabolism; up regulation of dopamine biosynthesis
Parent terms: is a positive regulation of biosynthetic process; is a positive regulation of dopamine metabolic process; is a regulation of dopamine biosynthetic process
Regulates: positively regulates dopamine biosynthetic process
